# polycystic ovary syndrome

Organism: Mus musculus
Source: Rat Genome Database disease ontology annotations
Evidence codes: IAGP association of genotype and phenotype; ISO sequence orthology

An ovarian dysfunction that is characterized by hyperandrogenism, polycystic ovaries, hirsutism, oligomenorrhea or amenorrhea, anovulation and excessive body weight.

Genes annotated directly (179):
- Abcb6: ISO from CTD PMID:21411543
- Adamts7: ISO from CTD PMID:21411543
- Adarb1: ISO from CTD PMID:21411543
- Adgrd2-ps: ISO from CTD PMID:21411543
- Adipoq: ISO PMID:16868149
- Adm: ISO from CTD PMID:33491863
- Adra1a: ISO PMID:15795180
- Adra1b: ISO PMID:15795180
- Adra1d: ISO PMID:15795180
- Adrb2: ISO PMID:15795180
- Adrb3 (adrenergic receptor, beta 3): ISO PMID:19158405
- Akr1c18: ISO from CTD PMID:16263811; ISO PMID:8402388
- Akr1c20: ISO from CTD PMID:22381227
- Akr1c21: ISO from CTD PMID:22381227
- Akt2: IAGP from MouseDO
- Amh: ISO PMID:17224152
- Anln: ISO from CTD PMID:21411543
- Arhgap23: ISO from CTD PMID:21411543
- Arhgap30: ISO from CTD PMID:21411543
- Arid1b (AT-rich interaction domain 1B): ISO from ClinVar
- Aspm: ISO from CTD PMID:21411543
- Atf1: ISO from CTD PMID:21411543
- Atp5f1b: ISO PMID:28397049
- Azgp1: ISO from CTD PMID:21411543
- Bax: ISO from CTD PMID:21062263
- Bbof1: ISO from CTD PMID:21411543
- Bcl11a: ISO from CTD PMID:21411543
- Bcl2: ISO from CTD PMID:21062263; ISO PMID:21062263
- Bloc1s3 (biogenesis of lysosomal organelles complex-1, subunit 3): ISO from CTD PMID:21411543
- Bmp15: ISO from CTD PMID:22825968
- Camk2d: ISO from CTD PMID:21411543
- Capn10: ISO PMID:17106059
- Carmil3 (capping protein regulator and myosin 1 linker 3): ISO from CTD PMID:21411543
- Cav1: ISO from ClinVar PMID:25741868
- Ccnb1: ISO from CTD PMID:21411543
- Ccne2: ISO from CTD PMID:21411543
- Cd36: ISO PMID:25702158
- Cdc6: ISO from CTD PMID:21411543
- Cdh15: ISO from CTD PMID:21411543
- Cep55: ISO from CTD PMID:21411543
- Cimap1b: ISO from CTD PMID:21411543
- Cks2: ISO from CTD PMID:21411543
- Cldn4: ISO from CTD PMID:21411543
- Cmtr2: ISO from CTD PMID:21411543
- Cntrob: ISO from CTD PMID:21411543
- Comt (catechol-O-methyltransferase): ISO PMID:17535988
- Cyp17a1: ISO PMID:11739466
- Cyp19a1: ISO from CTD PMID:21262361; ISO PMID:23183180; ISO PMID:23598873 | susceptibility, ISO PMID:21282199
- Cyp1a1: ISO PMID:18339256
- Dact3: ISO from CTD PMID:21411543
- Dcbld2: ISO from CTD PMID:21411543
- Ddx54: ISO from CTD PMID:21411543
- Dlg4: ISO from CTD PMID:21411543
- Dmd: ISO from CTD PMID:21411543
- Elavl3: ISO from CTD PMID:21411543
- Emsy: ISO from CTD PMID:21411543
- Errfi1: ISO from CTD PMID:21411543
- Fbxo44: ISO from CTD PMID:21411543
- Fgf18: ISO from CTD PMID:21411543
- Flt4: ISO from CTD PMID:21411543
- Foxp3 (forkhead box P3): ISO from CTD PMID:21411543
- Fshr: ISO from CTD PMID:22885925
- Fst (follistatin): ISO PMID:10411917
- Fut7: ISO from CTD PMID:21411543
- Gab1: ISO from CTD PMID:21411543
- Gdf9: ISO from CTD PMID:22825968
- Gip: ISO PMID:19375579
- Gm40318: ISO from CTD PMID:21411543
- Gnas: ISO from ClinVar PMID:10980525; ISO from CTD PMID:21411543
- Gp1bb: ISO from CTD PMID:21411543
- Gpx3: treatment, ISO PMID:35663203
- Hacd1 (3-hydroxyacyl-CoA dehydratase 1): ISO from CTD PMID:21411543
- Hells: ISO from CTD PMID:21411543
- Hmmr: ISO from CTD PMID:21411543
- Hook3: ISO from CTD PMID:21411543
- Hsd17b7: ISO PMID:25887459
- Hsd3b1: ISO from CTD PMID:22381227
- Hsd3b2: ISO PMID:11739466; ISO PMID:19698287
- Igf1: ISO PMID:15653207
- Ighg1 (immunoglobulin heavy constant gamma 1 (G1m marker)): ISO from CTD PMID:21411543
- Il34: ISO from CTD PMID:21411543
- Ins2: ISO from CTD PMID:11889176
- Iqcc: ISO from CTD PMID:21411543
- Isyna1: ISO from CTD PMID:21411543
- Kics2 (KICSTOR subunit 2): ISO from CTD PMID:21411543
- Kif7: ISO from ClinVar PMID:19666503
- Larp4: ISO from CTD PMID:21411543
- Lep (leptin): ISO from CTD PMID:22381227
- Lhb: ISO from CTD PMID:11889176
- Lif: ISO from CTD PMID:21411543
- Lifr: ISO from CTD PMID:21411543
- Lmna: ISO from CTD PMID:21411543
- Lpcat2: ISO from CTD PMID:21411543
- Lratd1: ISO from CTD PMID:21411543
- Lsm5: ISO from CTD PMID:21411543
- Ltk: ISO from CTD PMID:21411543
- Mad2l1: ISO from CTD PMID:21411543
- Malat1: ISO from CTD PMID:21411543
- Manea: ISO from CTD PMID:21411543
- Mapk8ip3: ISO from CTD PMID:21411543
- Mapre3: ISO from CTD PMID:21411543
- Mgat5b: ISO from CTD PMID:21411543
- Mmp2: ISO PMID:21910062
- Morn1: ISO from CTD PMID:21411543
- Mpeg1: ISO from ClinVar PMID:25741868
- Mtnr1b (melatonin receptor 1B): ISO from CTD PMID:20207350
- Mybl1: ISO from CTD PMID:21411543
- Ncoa2: ISO PMID:29535146
- Ncoa4: ISO PMID:16580389
- Ncor1: ISO PMID:22349439
- Ngfr: ISO PMID:15795180
- Nmnat3 (nicotinamide nucleotide adenylyltransferase 3): ISO from CTD PMID:21411543
- Nop53 (NOP53 ribosome biogenesis factor): ISO from CTD PMID:21411543
- Npb: ISO from CTD PMID:21411543
- Nr3c1: ISO PMID:22176470
- Nr3c2: treatment, ISO PMID:31925474
- Nrg1: ISO from CTD PMID:21411543
- Pbk: ISO from CTD PMID:21411543
- Pde3b: ISO from CTD PMID:21411543
- Pdlim4: ISO from CTD PMID:21411543
- Pecam1: ISO PMID:22456311
- Pgr (progesterone receptor): ISO PMID:19698287
- Plekhg5: ISO from CTD PMID:21411543
- Pnpla2: ISO from CTD PMID:21411543
- Prkd2: ISO from CTD PMID:21411543
- Ptafr: ISO from CTD PMID:21411543
- Ptcra: ISO from CTD PMID:21411543
- Ptger3: ISO from CTD PMID:21411543
- Pwwp2b: ISO from CTD PMID:21411543
- Rab2a (RAB2A, member RAS oncogene family): ISO from CTD PMID:21411543
- Racgap1: ISO from CTD PMID:21411543
- Rarres2: treatment, ISO PMID:24762064
- Rasl10b: ISO from CTD PMID:21411543
- Rbp4: ISO from CTD PMID:17456573
- Rexo1: ISO from CTD PMID:21411543
- Rhpn1: ISO from CTD PMID:21411543
- Rp2: ISO from CTD PMID:21411543
- Rpl37a: ISO from CTD PMID:21411543
- Rrm2: ISO from CTD PMID:21411543
- Runx3: ISO from CTD PMID:21411543
- S100a7a (S100 calcium binding protein A7A): ISO from CTD PMID:21411543
- Sap30l: ISO from CTD PMID:21411543
- Scn2a: ISO from ClinVar PMID:12620097
- Scnn1a: ISO from CTD PMID:21411543
- Sct: ISO from CTD PMID:21411543
- Serpine1: ISO PMID:19375763
- Sftpc: ISO from CTD PMID:21411543
- Slpi: ISO PMID:21910062
- Sox15: ISO from CTD PMID:21411543
- Spata21: ISO from CTD PMID:21411543
- Sptbn4: ISO from CTD PMID:21411543
- Srd5a1: ISO from CTD PMID:21411543
- Srsf10: ISO from CTD PMID:21411543
- Star (steroidogenic acute regulatory protein): ISO PMID:19698287; ISO from CTD PMID:21262361
- Tab1: ISO from CTD PMID:21411543
- Tbx1: ISO from CTD PMID:21411543
- Tcf15: ISO from CTD PMID:21411543
- Tead2: ISO from CTD PMID:21411543
- Tfrc: ISO from CTD PMID:21411543
- Th: ISO PMID:15795180
- Thap3: ISO from CTD PMID:21411543
- Tmeff2: ISO from CTD PMID:21411543
- Tmem151a (transmembrane protein 151A): ISO from CTD PMID:21411543
- Tmem151b: ISO from CTD PMID:21411543
- Tmf1 (TATA element modulatory factor 1): ISO from CTD PMID:21411543
- Tnfsf10: ISO PMID:17641850
- Tnpo2: ISO from CTD PMID:21411543
- Tnrc6b: ISO from CTD PMID:21411543
- Tonsl: ISO from CTD PMID:21411543
- Top2a: ISO from CTD PMID:21411543
- Trpv6 (transient receptor potential cation channel, subfamily V, member 6): ISO from CTD PMID:21411543
- Ttk: ISO from CTD PMID:21411543
- Ttll9: ISO from CTD PMID:21411543
- Ube2h: ISO from CTD PMID:21411543
- Vdr: susceptibility, ISO PMID:24078159
- Vegfa: ISO PMID:15653207
- Zfp13: ISO from CTD PMID:21411543
- Zmym5: ISO from CTD PMID:21411543
- Zswim9 (zinc finger SWIM-type containing 9): ISO from CTD PMID:21411543

Shown not to apply (1):
- Ar (androgen receptor): no association, ISO PMID:15950642

Identifier: DOID:11612
Synonyms: hyperandrogenemia; multicystic ovaries; PCO; PCO1; PCOS; PCOS1
Parent terms: is a ovarian dysfunction; is a syndrome; is a ovarian cyst
